Abnormal Spermiogenesis MP:0001932
Mus musculus, Enrichr library MGI Mammalian Phenotype Level 4 2024

Set type: genes associated with a phenotype
Resource: http://www.informatics.jax.org/

Genes (91):
- Acrbp (proacrosin binding protein)
- Actl7b (actin-like 7b)
- Adad1 (adenosine deaminase domain containing 1)
- Adad2 (adenosine deaminase domain containing 2)
- Agbl5 (ATP/GTP binding protein-like 5)
- Amph (amphiphysin)
- Arl2bp (ADP-ribosylation factor-like 2 binding protein)
- AU040320 (expressed sequence AU040320)
- Baz1a (bromodomain adjacent to zinc finger domain 1A)
- Bmp8a (bone morphogenetic protein 8a)
- Boll (boule homolog, RNA binding protein)
- Brwd1 (bromodomain and WD repeat domain containing 1)
- Bscl2 (BSCL2 lipid droplet biogenesis associated, seipin)
- Cabcoco1 (ciliary associated calcium binding coiled-coil 1)
- Camk4 (calcium/calmodulin-dependent protein kinase IV)
- Ccdc42 (coiled-coil domain containing 42)
- Ccdc62 (coiled-coil domain containing 62)
- Cdk2 (cyclin dependent kinase 2)
- Cep78 (centrosomal protein 78)
- Cetn1 (centrin 1)
- Cfap119 (cilia and flagella associated protein 119)
- Cfap65 (cilia and flagella associated protein 65)
- Cfap69 (cilia and flagella associated protein 69)
- Cib1 (calcium and integrin binding 1)
- Clcn2 (chloride channel, voltage-sensitive 2)
- Csnk2a2 (casein kinase 2, alpha prime polypeptide)
- Cstf2t (cleavage stimulation factor, 3' pre-RNA subunit 2, tau)
- Cyp19a1 (cytochrome P450, family 19, subfamily a, polypeptide 1)
- Dcun1d1 (defective in cullin neddylation 1 domain containing 1)
- Dmc1 (DNA meiotic recombinase 1)
- Dnah2 (dynein, axonemal, heavy chain 2)
- Dnmt3l (DNA methyltransferase 3-like)
- Drc1 (dynein regulatory complex subunit 1)
- Ehd4 (EH-domain containing 4)
- Fancg (Fanconi anemia, complementation group G)
- Fshr (follicle stimulating hormone receptor)
- Fyn (Fyn proto-oncogene, Src family tyrosine kinase)
- Galnt3 (polypeptide N-acetylgalactosaminyltransferase 3)
- Ggnbp1 (gametogenetin binding protein 1)
- Gmcl1 (germ cell-less, spermatogenesis associated 1)
- Golga2 (golgin A2)
- Golga3 (golgin A3)
- Gorasp2 (golgi reassembly stacking protein 2)
- H1f7 (H1.7 linker histone)
- Hipk4 (homeodomain interacting protein kinase 4)
- Hook1 (hook microtubule tethering protein 1)
- Ift56 (intraflagellar transport 56)
- Ip6k1 (inositol hexaphosphate kinase 1)
- Iqcg (IQ motif containing G)
- Kcng4 (potassium voltage-gated channel, subfamily G, member 4)
- Kdm3a (lysine (K)-specific demethylase 3A)
- Kiss1 (KiSS-1 metastasis-suppressor)
- Klhl10 (kelch-like 10)
- Kmt2e (lysine (K)-specific methyltransferase 2E)
- Kpna6 (karyopherin subunit alpha 6)
- Lipe (lipase E, hormone sensitive type)
- Lztfl1 (leucine zipper transcription factor-like 1)
- Map7 (microtubule-associated protein 7)
- Nectin2 (nectin cell adhesion molecule 2)
- Oca2 (oculocutaneous albinism II)
- Orai1 (ORAI calcium release-activated calcium modulator 1)
- Osbp2 (oxysterol binding protein 2)
- Pafah1b1 (platelet-activating factor acetylhydrolase, isoform 1b, subunit 1)
- Parp11 (poly (ADP-ribose) polymerase family, member 11)
- Pfn4 (profilin family, member 4)
- Pick1 (protein interacting with C kinase 1)
- Ppp1cc (protein phosphatase 1 catalytic subunit gamma)
- PRDM7
- Prm2 (protamine 2)
- Prnd (prion like protein doppel)
- Qki (quaking, KH domain containing RNA binding)
- Rara (retinoic acid receptor, alpha)
- Rfx2 (regulatory factor X, 2 (influences HLA class II expression))
- Scml2 (Scm polycomb group protein like 2)
- Septin4 (septin 4)
- Setx (senataxin)
- Six5 (sine oculis-related homeobox 5)
- Slc4a2 (solute carrier family 4 (anion exchanger), member 2)
- Slc72a1 (solute carrier family 71 member 1)
- Smap2 (small ArfGAP 2)
- Spag17 (sperm associated antigen 17)
- Spag4 (sperm associated antigen 4)
- Spast (spastin)
- Spata6 (spermatogenesis associated 6)
- Sypl1 (synaptophysin like 1)
- Taf4b (TATA-box binding protein associated factor 4b)
- Tarbp2 (TARBP2, RISC loading complex RNA binding subunit)
- Tex19.1 (testis expressed gene 19.1)
- Tnp1 (transition protein 1)
- Tssk3 (testis-specific serine kinase 3)
- Ttc21a (tetratricopeptide repeat domain 21A)
